Organism: Mus musculus
Source: MSigDB 2026.2.Mm, GO biological process

Members (18):
- Prmt3 (protein arginine N-methyltransferase 3)
- Aox1 (aldehyde oxidase 1)
- Rdh10 (retinol dehydrogenase 10 (all-trans))
- Aldh1a7 (aldehyde dehydrogenase family 1, subfamily A7)
- Aldh1a2 (aldehyde dehydrogenase family 1, subfamily A2)
- Dhrs9 (dehydrogenase/reductase 9)
- Aldh8a1 (aldehyde dehydrogenase 8 family, member A1)
- Aldh1a3 (aldehyde dehydrogenase family 1, subfamily A3)
- Ces1e (carboxylesterase 1E)
- Rdh9 (retinol dehydrogenase 9)
- Rdh16 (retinol dehydrogenase 16)
- Dhrs3 (dehydrogenase/reductase 3)
- Rdh1 (retinol dehydrogenase 1 (all trans))
- Rbp1 (retinol binding protein 1, cellular)
- Cyp1a1 (cytochrome P450, family 1, subfamily a, polypeptide 1)
- Rdh16f2 (RDH16 family member 2)
- Rdh19 (retinol dehydrogenase 19)
- Aldh1a1 (aldehyde dehydrogenase family 1, subfamily A1)

Set: GOBP_DITERPENOID_BIOSYNTHETIC_PROCESS
diterpenoid biosynthetic process
Exact source: GO:0016102
